Blood Pressure
Homo sapiens, Enrichr library DisGeNET

Set type: genes associated with a disease
Resource: https://www.disgenet.org

Genes (75):
AGT, ARHGAP42, ATP2B1, ATXN2, BAG6, BORCS7-ASMT, BUD13, CABCOCO1, CACNA1H, CACNB2, CAPZA1, CASC8, CASZ1, CDH13, CDYL2, CNNM2, COL21A1, CSK, CYP17A1, DAPK1, DLG5, EHBP1L1, FES, FGD5, FHIT,
GCKR, GOSR2, HECTD4, HFE, IPO7, KCNMA1, KLF13, KLHL32, LINC02227, LSP1, MAP4, MECOM, MOV10, MSRA, MTHFR, MYO16, MYO9B, NMT1, NOS3, NPR3, NT5C2, NXN, OR4C15, OR5W2, PHACTR1,
PLCD3, PLCE1, PLEKHA7, PLEKHG1, PMS1, POC1B, PRC1, PRC1-AS1, RRM2, SH2B3, SLC24A4, SLC39A8, SOX6, STK39, SUB1, SYNJ2BP, SYNJ2BP-COX16, TGFBR2, TNXB, ULK4, USH2A, YWHAZ, ZNF532, ZNF652, ZNF831
